Set: BL8641 (MINK1)
Species: Homo sapiens
Database: Harmonizome dataset NURSA Protein Complexes
Set type: protein complex
Association: protein-protein complex associations by identification of protein in complex recovered using IP-MS
Measurement: protein complex by immuno-precipitation followed by mass spectrometry

Genes (192):
ABCF3 ALYREF APPL1 ASH2L BCAS2 C4B CALCOCO1 CDC5L CEP131 CFAP20 CHTOP CIROZ CNNM3 DDX17 DDX21 DDX23 DDX39A DDX41 DHX15 DHX9 DNAJA1 DSG2 DSP EBNA1BP2 EEF1A1
EEF1G EFTUD2 EXOSC1 EXOSC4 EXOSC6 EXOSC9 FCHSD2 FEN1 FLNA FLNB GAR1 H1-10 H1-2 H1-6 HCFC1 HDAC1 HDAC4 HNRNPH1 HNRNPK HNRNPM HNRNPR HNRNPU HSD17B4 HSP90AA1 HSP90AB1
HSPA1B HSPA2 HSPA5 HSPA6 HSPA8 HSPB1 JUP KDM6A KIF11 KIF2A LMNA LUC7L3 LZTS2 MAD1L1 MAP4K4 MDC1 MINK1 MIOS MKI67 MTA2 MTREX MYH9 MYL12A NAT10 NCOA6
NELFB NELFCD NELFE NHP2 NOLC1 NOP2 NSUN5 NUCLEOLIN NUMA1 NUMBL PABPC4 PAGR1 PAXIP1 PBRM1 PCBP1 PGAM5 POLDIP3 POLR1E PRP4K PRPF19 PRPF3 PRPF31 PRPF4 PRPF40A PRPF6
PRPF8 PUF60 RAB14 RAB33B RBBP4 RBBP5 RBBP7 RBM15 RBM17 RBM39 RFC3 RPL10 RPL10A RPL11 RPL13 RPL15 RPL21 RPL29 RPL7 RPL7A RPLP0 RPLP2 RPS2 RPS3 RPS3A
RPS4X RPS4Y1 RPS6 RPS8 RRP12 RUVBL1 RUVBL2 SART1 SART3 SATB2 SF3B2 SF3B4 SFPQ SLTM SNRNP200 SNRNP40 SNRPN SNU13 SP1 SPEN SRRM2 SRSF1 SRSF7 TAF10 TAF4
TAF5 TAF6 TAF7 TAF9 TAF9B TARDBP TBC1D5 TBL1XR1 TCOF1 THOC1 THOC2 THOC6 TMPO TNIK TOP2A TOP2B TUBA3E TUBB TUBB2A TUBB4B TUBB6 U2AF1 UBA52 UBQLN1 USP39
VIM VIPAS39 VPS26A VPS35 WDR5 WIPF2 WTAP YBX1 YWHAE YWHAG YWHAQ YWHAZ ZC3H18 ZC3HAV1 ZMYND8 ZNF592 ZNF687
